Gene list: clathrin-coated vesicle membrane
Species: Homo sapiens
Database: Harmonizome dataset GO Cellular Component Annotations 2025
Description: The lipid bilayer surrounding a clathrin-coated vesicle. (Gene Ontology, GO_0030665)
Link: http://amigo.geneontology.org/amigo/term/GO:0030665
Set type: cellular component
Association: gene-cellular component associations from curated gene annotations
Measurement: association by literature curation

Genes (89):
GAD1 CFTR TF AP2A1 TARP TGFA RAB5A VAMP2 AP2M1 FZD5 HLA-DQA2 CLTA AP2B1 AREG AP2S1 VAMP8 HLA-DPA1 AP1G1 DNAJC5 M6PR SLC2A8 VAMP7 KIAA0319 IGF2R RORA
NECAP2 FZD4 WNT5A HLA-DRB1 APOE EPN2 TFRC SYT1 IL7R SH3GL2 VAMP3 CD3D HBEGF SLC32A1 CLTC EPGN NLRP3 SLC18A2 NECAP1 RAB35 ADRB2 SYT9 DENND1A SCARB2 CLTB
SLC18A1 HLA-DQA1 CD9 ENTHD1 LDLRAP1 CLINT1 HLA-DRB5 CD4 FZD2 APOB HSPA8 HLA-DRB4 SYT2 EREG GAD2 HLA-DRB3 SLC18A3 EGF EPN1 BTC HLA-DRA LDLR HLA-DQB2 FCGR1A CHRM2
CD74 CD207 EGFR TYRP1 MYCBPAP AVPR2 LRP2 EPN3 TGOLN2 SLC17A7 RAB3A AP2A2 RASSF9 VAMP4
